Organism: Mus musculus
Source: Mouse Genome Informatics, Mammalian Phenotype annotations of single-gene genotypes

Genes whose perturbation gives this phenotype (28):
- Adtrp (androgen dependent TFPI regulating protein): Adtrp<em1Sagh>/Adtrp<em1Sagh> PMID:32152231
- Aig1 (androgen-induced 1): Aig1<em1Sagh>/Aig1<em1Sagh> PMID:32152231
- Aldh3a2 (aldehyde dehydrogenase family 3, subfamily A2): Aldh3a2<tm1b(EUCOMM)Wtsi>/Aldh3a2<tm1b(EUCOMM)Wtsi> PMID:27053112
- Alkbh7 (alkB homolog 7): Alkbh7<tm1.1Klng>/Alkbh7<tm1.1Klng> PMID:23572141
- Angptl8 (angiopoietin-like 8): Angptl8<tm1(KOMP)Vlcg>/Angptl8<tm1(KOMP)Vlcg> PMID:24043787
- Arv1 (ARV1 homolog, fatty acid homeostasis modulator): Arv1<tm1.2Radr>/Arv1<tm1.2Radr> PMID:26479315
- Bscl2 (BSCL2 lipid droplet biogenesis associated, seipin): Bscl2<tm1.1Lchan>/Bscl2<tm1.1Lchan> PMID:24358199
- Cyp4v3 (cytochrome P450, family 4, subfamily v, polypeptide 3): Cyp4v3<em1Xsu>/Cyp4v3<em1Xsu> PMID:35230417
- Dguok (deoxyguanosine kinase): Dguok<tm1.1Anka>/Dguok<tm1.1Anka> PMID:31127938
- Enho (energy homeostasis associated): Enho<tm1.1Butl>/Enho<tm1.1Butl> PMID:22318315; Enho<tm1.1Butl>/Enho<+> PMID:22318315
- Fmo5 (flavin containing monooxygenase 5): Fmo5<tm1Eshe>/Fmo5<tm1Eshe> PMID:26049045
- Ilrun (inflammation and lipid regulator with UBA-like and NBR1-like domains): Ilrun<tm1a(KOMP)Wtsi>/Ilrun<tm1a(KOMP)Wtsi> PMID:32912065
- Lpcat2 (lysophosphatidylcholine acyltransferase 2): Lpcat2<tm1.1Tksh>/Lpcat2<tm1.1Tksh> PMID:28341636
- Lpcat3 (lysophosphatidylcholine acyltransferase 3): Lpcat3<tm1a(EUCOMM)Wtsi>/Lpcat3<tm1a(EUCOMM)Wtsi> PMID:25806685
- Mirc13: Mirc13<tm1.1Mtm>/Mirc13<tm1.1Mtm> PMID:29093267
- Mocos (molybdenum cofactor sulfurase): Mocos<em2(IMPC)Ics>/Mocos<em2(IMPC)Ics> PMID:35372998
- Ndufa1 (NADH:ubiquinone oxidoreductase subunit A1): Ndufa1<tm1.1Nay>/Y PMID:28506826
- Nlrp3 (NLR family, pyrin domain containing 3): Nlrp3<tm1Bhk>/Nlrp3<tm1Bhk> PMID:28939830
- Phkb (phosphorylase kinase beta): Phkb<em1(IMPC)J>/Phkb<+> PMID:36077341
- Plaat3 (phospholipase A and acyltransferase 3): Plaat3<tm1.1Hsul>/Plaat3<tm1.1Hsul> PMID:19136964
- Pm20d1 (peptidase M20 domain containing 1): Pm20d1<em1Brsp>/Pm20d1<em1Brsp> PMID:29967167
- Prdx3 (peroxiredoxin 3): Prdx3<tm1Hjha>/Prdx3<tm1Hjha> PMID:21902452
- Sar1b (secretion associated Ras related GTPase 1B): Sar1b<em1Emle>/Sar1b<+> PMID:33964306; Sar1b<em2Emle>/Sar1b<+> PMID:33964306
- Scd1 (stearoyl-Coenzyme A desaturase 1): Scd1<tm1Ntam>/Scd1<tm1Ntam> PMID:36142371
- Scd4 (stearoyl-coenzyme A desaturase 4): Scd4<tm1.1Ntam>/Scd4<tm1.1Ntam> PMID:36142371
- Sox17 (SRY (sex determining region Y)-box 17): Sox17<SHIVA>/Sox17<+> PMID:25141153
- Sugct (succinyl-CoA glutarate-CoA transferase): Sugct<tm1.2Kald>/Sugct<tm1.2Kald> PMID:31722069
- Zfp750 (zinc finger protein 750): Zfp750<tm1b(EUCOMM)Wtsi>/Zfp750<tm1b(EUCOMM)Wtsi> PMID:37115925

Further genes annotated to more specific terms (88):
Abhd5, Abhd6, Acacb, Acads, Acot11, Acsl6, Adck2, Adipoq, Akr1b8, Akt1, Aldh1l2, Angptl4, Apoa1, Apol6, Azgp1, C1qtnf2, C2cd5, C5ar2, Cav1, Ccdc80, Ccdc92, Ceacam2, Cebpb, Cers6, Cidea,
Cidec, Col18a1, Ctf1, Cyp2b10, Cyp4f18, Cyth3, Ecscr, Edn2, Elovl6, Eprs1, Etfbkmt, Fabp4, Fam13a, Fgf21, Fndc5, G0s2, Gfer, Gm16364, Gpr61, Gt(ROSA)26Sor, Gyg1, Hacd2, Hadh, Hcar1, Hsd17b13,
Iigp1c, Irs1, Lclat1, Lgals12, Lipe, Mfsd2a, Mgll, Mir22, Mlxip, Mpg, Mtln, Nadk2, Npc1, Nr1h2, Nr1h3, Nr1i3, Oma1, P2ry13, Pank1, Pde3b, Plin1, Plin3, Plin5, Pnpla2, Pon3,
Ppara, Ptpn11, Rasgrf1, Rgs16, Rps9, Scarb1, Sertad2, Sik2, Slc52a3, Tbc1d1, Thra, Tmem68, Tmlhe

Phenotype: abnormal lipid metabolism
any anomaly in the chemical reactions and pathways involving a lipid, including metabolic, catabolic and biosynthetic processes
Identifier: MP:0013245
Parent terms: is a abnormal metabolism
Child terms with annotated genes: abnormal cellular cholesterol metabolism (7); abnormal lipolysis (39); abnormal lipid oxidation (50); abnormal lipogenesis (11)
